# GO0016126 sterol biosynthetic process

Organism: Rattus norvegicus
Source: miEAA, miRWalk GO mature

microRNAs (3):
rno-miR-29b-3p, rno-miR-29a-3p, rno-miR-29c-3p
